Organism: Rattus norvegicus
Source: Rat Genome Database disease ontology annotations
Evidence codes: ISO sequence orthology

Genes annotated directly (1):
- Myo1a (myosin IA): ISO from OMIM; ISO from ClinVar PMID:12736868

Disease: congenital diarrhea 15
A disease characterized by severe diarrhea with an abrupt onset in infancy and resolution by the second year of life. Caused by compound heterozygous mutation in the MYO1A gene on chromosome 12q13.
Identifier: DOID:9009331
Synonyms: DIAR15; MYO1A-related disorder
Parent terms: is a congenital diarrhea
